arachidonate epoxygenase activity
Macaca mulatta, Gene Ontology annotations

Catalysis of an NADPH- and oxygen-dependent reaction that converts arachidonic acid to a cis-epoxyeicosatrienoic acid.

Identifier: GO:0008392
Synonyms: arachidonic acid epoxygenase activity
Parent terms: is a arachidonate monooxygenase activity
Child terms with annotated genes: arachidonate 14,15-epoxygenase activity (2); arachidonate 11,12-epoxygenase activity (2); arachidonate 8,9-epoxygenase activity (1)
Aspect: molecular function
Evidence codes: IBA biological aspect of ancestor; IEA electronic annotation; ISS sequence or structural similarity

Genes annotated directly (3):
- CYP2C18 (cytochrome P450 family 2 subfamily C member 18): enables, IEA
- CYP2J2 (cytochrome P450 family 2 subfamily J member 2): enables, IEA
- CYP4F11 (cytochrome P450 family 4 subfamily F member 11): enables, ISS

Genes annotated directly: enables, IBA (12):
A0A5F7ZNA4 A0A5F7ZH34 LOC678688 LOC114675607 CYP2B6 CYP2E1 CYP2S1 CYP2G2 F6Z1B3 CYP2A24 CYP2A29 CYP2A23

Further genes annotated to more specific terms (1):
- CYP1A1 (cytochrome P450 family 1 subfamily A member 1)
